Beta-mannosidosis
Homo sapiens, Orphanet rare diseases and associated genes

Beta-mannosidosis is a very rare lysosomal storage disease characterized by developmental delay of varying severity and hearing loss, but that can manifest a wide phenotypic heterogeneity.

Identifier: ORPHA:118
Parent terms: is a Lysosomal disease with hypertrophic cardiomyopathy; is a Oligosaccharidosis; is a Rare hereditary metabolic disease with peripheral neuropathy; is a Rare syndromic intellectual disability without multiple congenital anomalies/dysmorphic syndrome; is a Lysosomal storage disease with skeletal involvement

Associated genes (1):
- MANBA (mannosidase beta): disease-causing germline mutation(s), PMID:18980795
